Gene set: SJSA-1
Species: Homo sapiens
Database: Enrichr library DepMap WG CRISPR Screens Broad CellLines 2019
Set type: genes whose CRISPR knockout reduces the fitness of a cancer cell line
Resource: https://depmap.org/

Genes (279):
AAAS, ABCG1, ABT1, ACCSL, ACD, ACTR3, ACTR5, ADAT3, ADPRH, AGBL4, AKIRIN1, ANKRD11, AP1G2, APOLD1, ARMC5, ARPC2, ARSA, ASF1B, ASH2L, ATG2A, ATMIN, ATP5MK, ATXN10, BBLN, BBS1,
BCCIP, BHLHA15, BRAT1, BRD8, BRMS1, BRPF1, BTF3, C19orf25, C3orf38, CA5A, CABP4, CALCB, CARD11, CASC3, CCDC6, CCDC78, CCP110, CCS, CDC42EP2, CDH15, CDIN1, CDK2AP2, CDK4, CDS2, CEND1,
CHKA, CHLSN, CLK2, CNPY2, CPAMD8, CPAP, CTBP2, CTC1, CTDSP2, CTU1, CYFIP1, CYP4F11, DAXX, DCPS, DDRGK1, DDX19B, DEFB118, DERL2, DGCR8, DNAJB12, DNAJC24, DNMT1, DOLPP1, DPH1, DPH2,
DPH5, DROSHA, DTX3, EFEMP2, EGLN2, EIF3J, ELP4, EP300, FADD, FANCF, FBXO42, FIS1, FOXL2, GATA3, GATAD2A, GEMIN2, GLRX3, GNG3, GOLGA6B, GOLGA6L10, GOLGA6L6, GOLGA8N, GON4L, GPI, GTF3C3,
H2AC14, H2AC7, H2BC18, H2BC21, H2BC3, H3-3B, H3-5, HEATR3, HMGA2, HSPA8, IER3IP1, IGSF3, ILK, INO80B, INS, IPO5, IRS2, KCNJ4, KDSR, KIAA1143, KIF18B, KIF2C, KRAS, KRTAP9-4, LAMTOR1,
LARP1, LCN10, LENG1, LIG1, LIMS1, LIN52, LIN54, LRP4, LRP5, LSM10, LTBP3, MAD2L1BP, MAP4K2, MAPK1, MAPK14, MBTD1, MCM10, MCRS1, MDM2, MED27, MPHOSPH6, MPND, MRGPRX3, MS4A8, MT2A,
MUS81, NAALADL1, NAGLU, NEMF, NFYA, NGDN, NIPBL, NME2, NPAS4, NPC1L1, NPM3, NSD1, ODR4, OPA1, OS9, OSBP, OST4, PALB2, PALM, PAPOLA, PARN, PCNP, PCNX3, PEF1, PEX1,
PFDN4, POLR1G, PPP2R5B, PRCC, PRDM15, PRODH, PRP4K, PSAT1, PSMD9, PSMF1, PTMA, PUM1, PYURF, QRICH1, RAB1B, RAC3, RAD54L, RALGPS1, RANBP3, RBM4, RELA, REX1BD, REXO2, RFC1, RHEB,
RHOF, RITA1, RNF103, RPL13A, RPL35A, RPP25L, RPUSD3, RRAGA, RSAD1, SACK1C, SDHAF1, SEMA3F, SEPHS1, SERF2, SETD1B, SGPP1, SHOC2, SIVA1, SLBP, SLC16A5, SLC39A10, SMAGP, SMG8, SNRPA, SPTSSA,
SSB, STN1, SUCO, SYNPO2L, SZRD1, TAF12, TAF1A, TAF3, TAF4, TAF6L, TAPT1, TBC1D10C, TBP, TEPSIN, TIGD3, TM7SF2, TMEM167A, TMEM240, TMEM82, TPM4, TRIP13, TRMT6, TRMT61A, TRNP1, TSC22D2,
TSLIG1, TULP1, UBALD1, UBE2O, UBE2Q1, UBE2S, UBE3D, UBFD1, UFC1, UFSP2, UPF3A, USE1, USH1G, USP17L5, UTP6, VCPIP1, VPS37C, VPS39, VWA1, WAPL, WWTR1, XYLT2, YPEL1, ZFR, ZNF24,
ZNF335, ZNF469, ZNF605, ZNF622
